Organism: Arabidopsis thaliana
Source: Gene Ontology annotations
Aspect: molecular function
Evidence codes: IDA direct assay

Genes annotated directly (1):
- AT3G19940 (Major facilitator superfamily protein): enables, IDA PMID:26893494

Further genes annotated to more specific terms (1):
- MSS1 (Major facilitator superfamily protein)

GO term: D-glucose:proton symporter activity
Enables the transfer of a solute or solutes from one side of a membrane to the other according to the reaction: D-glucose + H+ = D-glucose + H+. Symporter activity enables the active transport of a solute across a membrane by a mechanism whereby two or more species are transported together in the same direction in a tightly coupled process not directly linked to a form of energy other than chemiosmotic energy.
Identifier: GO:0005356
Synonyms: glucose:proton symporter activity; hydrogen:glucose symporter activity
Parent terms: is a hexose:proton symporter activity; is a D-glucose transmembrane transporter activity
Child terms with annotated genes: high-affinity D-glucose:proton symporter activity (1)
